cellular macromolecule metabolic process
Mus musculus, miEAA, miRPathDB GO Biological process mature

microRNAs (11):
- mmu-miR-450a-5p
- mmu-miR-1191b-3p
- mmu-miR-133b-3p
- mmu-miR-3080-3p
- mmu-miR-713
- mmu-miR-1932
- mmu-miR-369-5p
- mmu-miR-34b-3p
- mmu-miR-7650-3p
- mmu-miR-501-5p
- mmu-miR-1936
